fatty-acyl-CoA binding
Schizosaccharomyces pombe, Gene Ontology annotations

Binding to a fatty-acyl-CoA, any derivative of coenzyme A in which the sulfhydryl group is in thiolester linkage with a fatty acyl group.

Identifier: GO:0000062
Synonyms: fatty-acyl-coenzyme A binding
Parent terms: is a acyl-CoA binding; is a fatty acid derivative binding
Child terms with annotated genes: long-chain fatty acyl-CoA binding (1)
Aspect: molecular function
Evidence codes: IEA electronic annotation

Genes annotated directly (1):
- acb1 (acyl-coenzyme A binding protein): enables, IEA
